GO term: COPII-coated ER to Golgi transport vesicle
Species: Rattus norvegicus
Database: Gene Ontology annotations
Description: A vesicle with a coat formed of the COPII coat complex proteins. The COPII coat complex is formed by the Sec23p/Sec24p and the Sec13p/Sec31p heterodimers. COPII-associated vesicles transport proteins from the rough endoplasmic reticulum to the Golgi apparatus (anterograde transport).
Identifier: GO:0030134
Synonyms: COPII-associated ER to Golgi transport vesicle; COPII-associated vesicle; COPII-coated vesicle
Parent terms: is a coated vesicle
Child terms with annotated genes: ER to Golgi transport vesicle membrane (30)
Aspect: cellular component
Evidence codes: IBA biological aspect of ancestor; IDA direct assay; IEA electronic annotation; ISO sequence orthology; ISS sequence or structural similarity

Genes annotated directly (7):
- Stx17 (syntaxin 17): located in, IDA PMID:21545355
- Surf4 (surfeit 4): is active in, ISO
- Sec31a (SEC31 homolog A, COPII component): located in, ISS; ISO
- Klhl12 (kelch-like family member 12): is active in, IBA | located in, ISS; IEA; ISO
- Lman1 (lectin, mannose-binding, 1): is active in, IBA | located in, ISO
- App (amyloid beta precursor protein): located in, ISO
- Golga2 (golgin A2): located in, ISO

Genes annotated directly: is active in, IBA (20):
Cnih4, Ergic2, Ergic3, Lman1l, Lman2, Lman2l, Sec23ip, Tex261, Tmed1, Tmed10, Tmed11, Tmed2, Tmed3, Tmed4, Tmed5, Tmed6, Tmed7, Tmed9, Yif1a, Yif1b

Genes annotated directly: located in, IEA; ISO (6):
Ecpas, Pcsk9, Sec23a, Vangl2, Yipf5, Yipf6

Further genes annotated to more specific terms (24):
Srebf1, Pef1, Gosr2, Sec16a, Srebf2, Vti1a, Cideb, Sec24a, Sar1b, Sec24b, Sec24c, Uso1, Sec23b, Sec31b, Pdcd6, Sec22b, Slc30a5, Vma21, Scap, Sec16b, Sec24d, Sec13, Sar1a, Vti1b
